microRNA set: Kidney Neoplasms
Species: Homo sapiens
Database: miEAA, MNDR precursor

microRNAs (12):
hsa-mir-1184-1, hsa-mir-124-2, hsa-mir-124-3, hsa-mir-151a, hsa-mir-1972-1, hsa-mir-203a, hsa-mir-371a, hsa-mir-451a, hsa-mir-486-1, hsa-mir-509-1, hsa-mir-663a, hsa-mir-664a
